GO term: establishment of blood-retinal barrier
Species: Gallus gallus
Database: Gene Ontology annotations
Description: Establishment of the barrier between the blood and the retina. The blood-retinal barrier is located at two levels, forming an outer barrier in the retinal pigment epithelium and an inner barrier in the endothelial membrane of the retinal vessels. Both these membranes have tight junctions of the 'nonleaky' type.
Identifier: GO:1990963
Synonyms: establishment of blood-retina barrier
Parent terms: is a cell development
Aspect: biological process
Evidence codes: IEA electronic annotation

Genes annotated directly (1):
- CLDN5 (claudin 5): involved in, IEA
